Organism: Mus musculus
Source: Rat Genome Database disease ontology annotations
Evidence codes: EXP inferred from experiment; IAGP association of genotype and phenotype; IDA direct assay; IEP expression pattern; IMP mutant phenotype; ISO sequence orthology

Genes annotated directly (180):
- Abcc9: ISO from ClinVar PMID:24439875
- Acacb: IMP PMID:31709908
- Acad9: ISO from ClinVar PMID:25741868
- Ace2: ISO PMID:32448590
- Actn2: ISO from ClinVar PMID:20022194
- Adgrl4: ISO PMID:22606234
- Adm: ISO PMID:17355819
- Agl: ISO from ClinVar PMID:25741868
- Agt: susceptibility, ISO PMID:9023164
- Ahr: ISO PMID:19889059
- Akap6: IMP PMID:24812305
- Akap9: ISO from ClinVar PMID:23861362
- Alms1: ISO from ClinVar PMID:25741868
- Alpk3: ISO from ClinVar PMID:21441111
- Ank2: ISO from ClinVar PMID:25741868
- Ankrd1 (ankyrin repeat domain 1): ISO PMID:19608031; ISO from ClinVar PMID:25741868
- Asxl3: ISO from ClinVar PMID:25741868
- Atp5po: ISO from ClinVar PMID:25741868
- Bcl2: ISO PMID:25209900; ISO PMID:25820375
- Becn1: ISO PMID:25209900
- Cacna1c: ISO from ClinVar PMID:20817017; ISO from ClinVar PMID:25741868
- Cacnb2: ISO from ClinVar PMID:20817017 | severity, ISO PMID:28614222
- Calr3: ISO from ClinVar PMID:23861362
- Capn2: ISO PMID:25820375
- Casp3: ISO PMID:18192848
- Casq2 (calsequestrin 2): ISO from ClinVar PMID:25741868
- Casr: ISO from ClinVar PMID:15591042
- Cd36: ISO PMID:19189074
- Celsr3: ISO from ClinVar PMID:25741868
- Cma1: susceptibility, ISO PMID:8759823
- Col1a2 (collagen, type I, alpha 2): ISO from ClinVar PMID:25741868
- Col4a4: ISO from ClinVar PMID:12028435
- Cox15: ISO PMID:12474143
- Cryab: ISO from ClinVar PMID:25741868
- Cs: ISO PMID:10354207
- Csrp3: IAGP from MouseDO; ISO from ClinVar PMID:12642359; ISO PMID:12642359
- Ctf1: ISO PMID:24247421; ISO from ClinVar PMID:25741868
- Ctnnb1: treatment, IEP PMID:14993121
- Ctsl: ISO PMID:19096818
- Cyp1a1: ISO PMID:19889059; ISO PMID:24247421
- Cyp1b1: ISO PMID:19889059
- Cyp2e1: ISO PMID:19889059
- Des: IMP PMID:10591032; ISO from ClinVar PMID:25741868
- Dmd: ISO from ClinVar PMID:25741868
- Dnmt1: ISO PMID:32051532
- Dsc2: ISO from ClinVar PMID:20400443
- Dsg2: ISO from ClinVar PMID:25741868
- Dsp: ISO from ClinVar PMID:20129281; ISO PMID:8944586
- Edn1: ISO PMID:19000375
- Elac2: ISO from ClinVar PMID:23849775
- Emd (emerin): ISO from ClinVar PMID:25741868
- Enpp1: ISO from ClinVar PMID:12881724
- Ephx2: ISO PMID:19889059
- Etfdh: ISO from ClinVar PMID:25741868
- Fasn: ISO from CTD PMID:26670611
- Fhl1: ISO from ClinVar; ISO PMID:11583900
- Fhod3: ISO from ClinVar PMID:24088304
- Fkrp: ISO from ClinVar PMID:16368217
- Flnc: ISO from ClinVar PMID:25741868
- Fxn (frataxin): ISO from ClinVar PMID:15936968
- Gaa: ISO from ClinVar PMID:11071489; ISO from CTD PMID:11328962
- Gata5: ISO from ClinVar PMID:25741868
- Gtpbp3: ISO from ClinVar PMID:25434004
- Hcn4: ISO from ClinVar PMID:25741868
- Hesx1: ISO from ClinVar PMID:19093031
- Hey2: ISO from CTD PMID:20001863
- Hfe: ISO from ClinVar PMID:10348824
- Hmox1: ISO PMID:19889059
- Hspb1: ISO from CTD PMID:9527842
- Hspd1: ISO from CTD PMID:9527842
- Icam1: ISO PMID:20601373
- Idh2: ISO from CTD PMID:27469509
- Igf1 (insulin-like growth factor 1): severity, ISO PMID:12135130
- Igf1r: ISO PMID:16750336
- Ighe: severity, ISO PMID:38847081
- Ins2: ISO from CTD PMID:8660453
- Irf9: ameliorates, IDA PMID:24144649 | exacerbates, IMP PMID:24144649
- Jph2: IEP PMID:15541368; ISO from ClinVar PMID:17476457 | disease progression, ISO PMID:20576937
- Jup: ISO from ClinVar PMID:25741868
- Kat8: ISO from CTD PMID:27768893
- Kcne1: ISO from ClinVar PMID:24217263
- Kcnh2: ISO from ClinVar PMID:28492532
- Kcnj2: ISO from ClinVar PMID:25741868
- Kcnj5: ISO from ClinVar PMID:25741868
- Kcnq1: ISO from ClinVar PMID:25741868
- Kcnq2: ISO from ClinVar PMID:25741868
- Klhl24: ISO from ClinVar PMID:25741868
- Klhl41: ISO PMID:11583900
- Lama4: ISO from ClinVar PMID:23861362
- Lamp2: ISO from ClinVar PMID:21415759; ISO PMID:29720683
- Ldb3: ISO from ClinVar PMID:24503780
- Lmna: ISO from ClinVar PMID:17377071
- Lztr1: ISO PMID:32004086
- Map1lc3a (microtubule-associated protein 1 light chain 3 alpha): ISO PMID:25209900
- Map2k2: ISO from ClinVar PMID:24033266
- Map3k7 (mitogen-activated protein kinase kinase kinase 7): ISO PMID:27249171 | treatment, IMP PMID:27249171
- Mir451a (microRNA 451a): ISO PMID:25209900
- Mmp1a: ISO PMID:12952838
- Mmp1b: ISO PMID:12952838
- Mmp2 (matrix metallopeptidase 2): ISO PMID:18585501
- Mmp9: ISO PMID:18585501
- mt-Tl1 (tRNA leucine 1, mitochondrial): ISO from ClinVar PMID:10799437
- Mto1: ISO from ClinVar PMID:25741868
- Mybpc3: ISO from ClinVar PMID:10521296; ISO PMID:15519027; ISO PMID:15737656; 4 more
- Mybphl: ISO from ClinVar PMID:25741868
- Myc: ISO from CTD PMID:22000973
- Myh6: ISO from CTD PMID:15998695; ISO from ClinVar PMID:15998695
- Myh7 (myosin, heavy polypeptide 7, cardiac muscle, beta): ISO from ClinVar PMID:10024460; ISO from ClinVar PMID:10065021; ISO PMID:15358028; 7 more | severity, ISO PMID:9154300 | treatment, IEP PMID:27249171
- Myh7b: ISO from ClinVar PMID:25741868; ISO PMID:32207065
- Myl2: ISO from ClinVar PMID:11102452; ISO from CTD PMID:9527842
- Myl3: ISO from ClinVar PMID:08673105; ISO from ClinVar PMID:16199547
- Myl4: ISO from CTD PMID:9527842
- Myl7 (myosin, light polypeptide 7, regulatory): ISO from CTD PMID:9527842
- Mylk2: ISO from ClinVar PMID:24033266
- Myom1: ISO from ClinVar PMID:16199547
- Myoz2: ISO from ClinVar PMID:16199547
- Mypn: ISO from ClinVar PMID:23861362
- Naa10: ISO from ClinVar PMID:25741868
- Ndufb11: ISO from ClinVar PMID:25741868
- Ndufs1: ISO from CTD PMID:9527842
- Ndufs2: susceptibility, ISO PMID:11220739
- Nebl: ISO from ClinVar PMID:20951326
- Nexn: ISO from ClinVar PMID:24033266
- Nf1: ISO from ClinVar PMID:25741868
- Nkx2-5: ISO from ClinVar PMID:25741868
- Nme1 (NME/NM23 nucleoside diphosphate kinase 1): ISO from CTD PMID:9527842
- Nmnat2: ISO PMID:22449973
- Npm1 (nucleophosmin 1): IEP PMID:21444791
- Nppa: ISO PMID:19889059; ISO PMID:24247421; ISO PMID:25820375 | treatment, IEP PMID:27249171
- Nppb: ISO PMID:19889059; ISO PMID:24247421
- Nsd2: ISO from ClinVar PMID:23823660
- Pccb: ISO from ClinVar PMID:22033733
- Pdlim3: ISO from ClinVar PMID:16199547
- Pkp2: ISO from ClinVar PMID:25741868
- Pla2g6: ISO from ClinVar PMID:25741868
- Plcb4: ISO from ClinVar PMID:25741868
- Polg (polymerase (DNA directed), gamma): ISO from ClinVar PMID:11555352
- Pomc: ISO from CTD PMID:2536513
- Prkag2: IAGP PMID:16275868; ISO from ClinVar PMID:11748095
- Ptpn11: IAGP from MouseDO; IMP PMID:22058153; ISO from ClinVar PMID:11992261
- Raf1: ISO from CTD PMID:17603482
- Rassf1: ISO from CTD PMID:19652091
- Rbm20: ISO from ClinVar PMID:24033266
- Ren2: EXP from CTD PMID:27428043
- Retn (resistin): ISO PMID:20171599
- Rit1: ISO from ClinVar PMID:23791108
- Ryr2: ISO from ClinVar PMID:18752142
- Scn5a: ISO from ClinVar PMID:24721456
- Sco2: ISO from CTD PMID:11027508
- Sgcd: ISO from ClinVar PMID:23861362
- Shoc2: ISO from ClinVar PMID:25741868
- Slc19a2: ISO from ClinVar PMID:19643445
- Slc25a4: ISO PMID:16155110
- Slc30a5: ISO from ClinVar PMID:25741868
- Slc9a1 (solute carrier family 9 (sodium/hydrogen exchanger), member 1): ISO from CTD PMID:19111554
- Sos1: ISO from ClinVar PMID:17143285
- Tbca: ISO from CTD PMID:9527842
- Tbx1: ISO from ClinVar PMID:25741868
- Tcap (titin-cap): ISO from ClinVar PMID:19035361
- Tgfb1: IMP PMID:22134166
- Timp2: ISO PMID:15056834
- Tmem43: ISO from ClinVar PMID:25741868
- Tmem70: ISO from ClinVar PMID:25741868
- Tmpo (thymopoietin): ISO from ClinVar PMID:24033266
- Tnnc1: ISO PMID:11385718; ISO from ClinVar PMID:25351510
- Tnni3: ISO from ClinVar PMID:10806205; ISO PMID:15698845
- Tnnt2: ISO from ClinVar PMID:10525521; ISO PMID:12881443; ISO from CTD PMID:19087273
- Tpm1: ISO from ClinVar PMID:10400910
- Traf6: treatment, IEP PMID:27249171; IMP PMID:27249171
- Trim63: ISO from ClinVar PMID:22821932
- Trmu (tRNA 5-methylaminomethyl-2-thiouridylate methyltransferase): ISO from ClinVar PMID:25741868
- Trp53: ISO from CTD PMID:22000973
- Trpm4: ISO from ClinVar PMID:25741868
- Ttn: ISO from ClinVar PMID:23861362
- Ttr: ISO from ClinVar PMID:14640030
- Tubb5: ISO from ClinVar PMID:25741868
- Ucn (urocortin): ISO PMID:14577573
- Vars2: ISO from ClinVar PMID:12345
- Vcl: ISO PMID:16236538; ISO from ClinVar PMID:16712796
- Yy1: IDA PMID:12754214

Genes annotated directly: IAGP from MouseDO (7):
Cav1 Cav3 Htr2b Mtpn Pepd Pkd1 Xirp1

Genes annotated directly: ISO from ClinVar (12):
Agk Atpaf2 Cacna1d Dtna Gja5 Lpl Naa15 Nipbl Pmpca Rnf123 Slc22a5 Uqcrc1

Shown not to apply (2):
- Ace (angiotensin I converting enzyme): no association, ISO PMID:9270088
- Agt : no association, ISO PMID:9270088

Further genes annotated to more specific terms (39):
- Pln (phospholamban)
- Mir208b (microRNA 208b)
- Ilk (integrin linked kinase)
- Frzb (frizzled-related protein)
- Scnn1b (sodium channel, nonvoltage-gated 1 beta)
- mt-Th (tRNA histidine, mitochondrial)
- Fnip1 (folliculin interacting protein 1)
- Taf10 (TATA-box binding protein associated factor 10)
- Tsc2 (TSC complex subunit 2)
- Braf (B-Raf proto-oncogene, serine/threonine kinase)
- Pex6 (peroxisomal biogenesis factor 6)
- F5 (coagulation factor V)
- Corin (corin, serine peptidase)
- Ncf1 (neutrophil cytosolic factor 1)
- Obscn (obscurin, cytoskeletal calmodulin and titin-interacting RhoGEF)
- Txnrd2 (thioredoxin reductase 2)
- Ctnna3 (catenin alpha 3)
- Gjd2os (gap junction protein, delta 2 opposite strand)
- Coa6 (cytochrome c oxidase assembly factor 6)
- Pgap3 (post-GPI attachment to proteins 3)
- Oxtr (oxytocin receptor)
- Cc2d2a (coiled-coil and C2 domain containing 2A)
- mt-Ti (tRNA isoleucine, mitochondrial)
- Gjb3 (gap junction protein, beta 3)
- Cplane1 (ciliogenesis and planar polarity effector 1)
- Mib1 (MIB E3 ubiquitin protein ligase 1)
- Gla (galactosidase, alpha)
- mt-Tk (tRNA lysine, mitochondrial)
- Bag3 (BCL2-associated athanogene 3)
- Cep290 (centrosomal protein 290)
- Prdm16 (PR domain containing 16)
- Calm3 (calmodulin 3)
- Fbxo32 (F-box protein 32)
- Myl9 (myosin, light polypeptide 9, regulatory)
- Coa5 (cytochrome C oxidase assembly factor 5)
- Actc1 (actin, alpha, cardiac muscle 1)
- Hbb-b1 (hemoglobin, beta adult major chain)
- Myo6 (myosin VI)
- Aars2 (alanyl-tRNA synthetase 2, mitochondrial)

Disease: hypertrophic cardiomyopathy
An intrinsic cardiomyopathy that is characterized by abnormal thickening (hypertrophy) of the heart without any obvious cause.
Identifier: DOID:11984
Synonyms: hypertrophic cardiomyopathies; hypertrophic obstructive cardiomyopathies; hypertrophic obstructive cardiomyopathy
Parent terms: is a intrinsic cardiomyopathy; is a subvalvular aortic stenosis
Child terms with annotated genes: COX deficiency, infantile mitochondrial myopathy (4); immunodeficiency 93 (1); familial hypertrophic cardiomyopathy (86); nuclear type mitochondrial complex I deficiency 20 (6); Sensorineural Deafness with Hypertrophic Cardiomyopathy (2)
